CORUM
Organism: Homo sapiens
Source: Enrichr
Each entry lists subunits of a protein complex or assembly.

TBP, SPI1 (PU.1-TBP complex (human))
PXN, ITGB5, PTK2 (PXN-ITGB5-PTK2 complex (human))
SKIC8, CTR9, LEO1, CDC73, PAF1 (Paf complex (human))
TUBGCP2, TUBGCP3, PCNT (Pericentrin-GCP complex (human))
PEX6, PEX1, PEX26 (Pex26-Pex6-Pex1 complex (human))
PIK3R1, PIK3CA (Phosphatidylinositol 3-kinase (PIK3CA, PIK3R1) (human))
PIK3R4, PIK3C3 (Phosphatidylinositol 3-kinase complex (PIK3C3, PIK3R4) (human))
NRP1, PLXNA1 (PlexinA1-NRP1 complex (human))
NRP1, SEMA3A, PLXNA1 (PlexinA1-NRP1-SEMA3A complex (human))
CPSF2, CPSF1, CSTF3, CPSF3, CSTF2, CSTF1, SYMPK (Polyadenylation complex (CSTF1, CSTF2, CSTF3, SYMPK CPSF1, CPSF2, CPSF3) (human))
PHC1, CBX4, RING1, BMI1 (Polycomb repressive complex (human))
SUZ12, EED, RBBP4, RBBP7, EZH2 (Polycomb repressive complex 2 (PRC2) (human))
EED, SIRT1, EZH2 (Polycomb repressive complex 4 (PRC4) (human))
PKD1, CDH1, CTNNB1 (Polycystin-1-E-cadherin-beta-catenin complex (human))
PKD1, CDH1, CTNNB1, FLOT2 (Polycystin-1-E-cadherin-beta-catenin-Flotillin-2 complex (human))
NXF1, UPF2, UPF1, RBM8A, RNPS1, UPF3B, UPF3A (Postsplicing complex (human))
TBP, ACTB, POLR2A (Pre-initiation complex (PIC) (human))
VBP1, PFDN1, PFDN2, PFDN4, PFDN5, PFDN6 (Prefoldin complex (human))
VCP, TUBB2B, HSPA8, ACTG1, CLTC, PFN1 (Profilin 1 complex (human))
PRLR, PRL (Prolactin (PRL) - PRL receptor (PRLR) complex (human))
P4HA1, P4HB (Prolyl 4-hydroxylase (alpha(I)-type) (human))
P4HA3, P4HB (Prolyl 4-hydroxylase (alpha(III)-type) (human))
PPP4C, PPP4R2 (Protein phosphatase 4 complex (human))
GSK3B, PRUNE1 (Prune-GSK3beta complex (human))
GSN, PRUNE1 (Prune-Gelsolin complex (human))
PRUNE1, NME1 (Prune/Nm23-H1 complex (human))
MRE11, RAD50 (R/M complex (RAD50-MRE11 complex) (human))
IGF2R, RAB9A, PLIN3 (RAB9-TIP47-MPRI complex (human))
RFC4, RFC5, RFC2, RFC3, RAD17 (RAD17-RFC complex (human))
RFC4, RFC5, RFC2, RFC3, RAD17, HUS1, RAD1, RAD9A (RAD17-RFC-9-1-1 checkpoint supercomplex (human))
BRCA1, RAD50 (RAD50-BRCA1 complex (human))
MRE11, NBN, RAD50 (RAD50-MRE11-NBN-p200-p350 complex (human))
RAD51C, RAD51B (RAD51B-RAD51C complex (human))
RAD51C, RAD51B, RAD51D, XRCC3, XRCC2 (RAD51B-RAD51C-RAD51D-XRCC2-XRCC3 complex (human))
RAD51C, XRCC3 (RAD51C-XRCC3 complex (human))
ERCC1, RAD52, ERCC4 (RAD52-ERCC4-ERCC1 complex (human))
APEX1, HUS1, RAD1, RAD9A (RAD9-RAD1-HUS1-APE1 complex (human))
POLB, HUS1, RAD1, RAD9A (RAD9-RAD1-HUS1-POLB complex (human))
BRAF, RAF1 (RAF1-BRAF complex, RAS stimulated (human))
CNKSR1, RAF1 (RAF1-CNK1 complex, RAS stimulated (human))
